Organism: Danio rerio
Source: Gene Ontology annotations
Aspect: biological process
Evidence codes: IEA electronic annotation

Genes annotated directly (1):
- treh (trehalase (brush-border membrane glycoprotein)): involved in, IEA

GO term: trehalose metabolic process
The chemical reactions and pathways involving trehalose, a disaccharide that consists of two molecules of glucose and is isomeric with sucrose.
Identifier: GO:0005991
Synonyms: mycose metabolic process; mycose metabolism; mykose metabolic process; mykose metabolism; trehalose metabolism
Parent terms: is a disaccharide metabolic process
Child terms with annotated genes: trehalose catabolic process (1)
